Organism: Homo sapiens
Source: miEAA, GO Annotations indirect mature

microRNAs (5):
- hsa-miR-3162-3p
- hsa-miR-4446-5p
- hsa-miR-4755-5p
- hsa-miR-5006-3p
- hsa-miR-6883-3p

microRNA set: SA node cell to atrial cardiac muscle cell signaling (GO:0086018)
